Transcription factor: Rslcan18 (regulator of sex-limitation candidate 18)
Species: Mus musculus
Database: DoRothEA, low-confidence levels D and E
Confidence scale: A (highest, curated) to E (lowest, predicted from motifs or co-expression)

Confidence E, positive mode of regulation (645):
1700102P08Rik, 1700123O20Rik, 1810009A15Rik, 2310057M21Rik, 2410004B18Rik, 3110001I22Rik, 9130401M01Rik, 9530068E07Rik, A130010J15Rik, Abcf3, Abhd11, Abhd13, Abhd3, Acsf3, Acsl5, Actl6a, Actr5, Acy1, Adat2, Adat3, Ado, Adpgk, Agpat5, Ak2, Alg2,
Alg5, Alg6, Alg8, Ammecr1, Anapc7, Angel2, Ankhd1, Ankrd49, Ap1g2, Ap4b1, Apex2, Aptx, Arel1, Arhgef16, Armc6, Arpc3, Arpc4, Arxes1, Arxes2, Asb6, Ascc2, Atat1, Atf7ip2, Atg16l1, Atg4a,
Atg4a-ps, Atr, Aup1, Bak1, Bax, BC005537, BC025920, Bccip, Bcs1l, Bend3, Bloc1s2, Bms1, Bnip1, Bora, Brix1, Brms1, Bub3, C330018D20Rik, Caap1, Capn15, Capza1, Capza1b, Carnmt1, Casp2, Ccdc137,
Ccdc157, Ccnj, Ccnt2, Cep43, Cep83, Cep85, Cept1, Cfap73, Chac2, Chd1l, Chfr, Chrna10, Chtop, Ciao1, Ciao2a, Clcn5, Clk2, Cln3, Cln6, Clns1a, Cmc1, Cmtr2, Cndp2, Cnep1r1, Cnot11,
Cnot9, Cnpy2, Cntd1, Coasy, Cog2, Cog3, Coq4, Crygs, Csk, Cstf2, Cstf3, Cuzd1, Cyb561, Cyb561d2, Cyp2r1, Cyrib, Dazap1, Dbf4, Dcaf13, Dcaf4, Ddx31, Ddx39a, Ddx41, Ddx5, Ddx52,
Ddx55, Ddx56, Dennd2d, Derl2, Dhodh, Dhx33, Dhx34, Dnaaf2, Dnajc16, Dnajc2, Dnajc25, Dot1l, Dph2, Dpm2, Dtx4, Dus1l, Dus3l, Dusp12, E2f4, E2f6, Echdc1, Edrf1, Eef1e1, Eif1ad, Eif2b1,
Eif2b5, Eif4e2, Elmo3, Elmod2, Emg1, Enc1, Entr1, Eral1, Eri1, Ewsr1, Exoc1, Exog, Exosc2, Exosc8, Exosc9, Ezh2, Fam20a, Fam216a, Fam98a, Fancf, Fastkd1, Fastkd2, Fastkd3, Fbxl6, Fbxo22,
Fdxacb1, Ferry3, Fkbp11, Fkbp3, Flad1, Frat2, Fsaf1, Fuca2, Fus, Gak, Gar1, Gatc, Gca, Gcfc2, Gdpgp1, Gemin7, Gen1, Ggct, Glmn, Glrx3, Glyctk, Gmfb, Gorab, Gpatch2, Gphr,
Gpr180, Gps2, Grpel2, Gstk1, Gtf2h3, Gtf3c3, Gtf3c6, Gtpbp10, Guf1, Hacd3, Hars1, Hdac8, Heatr3, Hgh1, Hmbs, Hnrnpa2b1, Hnrnpa3, Hnrnpdl, Hook2, Hspbap1, Ift80, Il17ra, Inip, Ints13, Ints14,
Iqcb1, Iqcg, Irak4, Isca2, Itpa, Jkamp, Jkampl, Jtb, Kcnab3, Kctd5, Kin, Kptn, Kri1, Krtcap2, Lbhd1, Limk2, Lin7c, Lins1, Llph, Lrrc45, Lsg1, Lsm5, Lsm8, LTO1, Ltv1,
Ly75, Lyg1, Lypla1, Lypla2, Lyrm2, Maea, Magohb, Mak16, Map3k9, Mapkapk5, Maskbp3, Mdm2, Mdm4, Me2, Med31, Mef2d, Men1, Mesd, Mettl1, Mettl2, Mia2, Micu2, Mios, Mis12, Mix23,
Mmaa, Mogs, Mpdu1, Mphosph10, Mphosph6, Mreg, Mrpl12, Mrpl19, Mrpl27, Mrpl32, Mrpl35, Mrpl42, Mrpl50, Mrpl53, Mrrf, Mrs2, Msto1, Mterf1a, Mterf1b, Mterf3, Mtg1, Mtmr9, Mtpap, Mtres1, Mybbp1a,
Mycbp, Myo19, Naa40, Nadsyn1, Nanp, Nans, Napg, Nat1, Nat10, Nat2, Nat3, Ncbp1, Ncbp2, Ncbp3, Ncln, Ndc1, Ndufa9, Nek8, Nfatc2ip, Nfe2l3, Ngly1, Nifk, Nip7, Nkrf, Nme6,
Nmi, Noc3l, Nol11, Nol8, Nol9, Nop56, Nop58, Nras, Nsun2, Nt5c3, Nudt15, Nudt19, Nudt22, Nudt5, Nup35, Nup42, Nup50, Nup50l, Nup54, Nus1, Nvl, Odr4, Orc6, Otud6b, Pabpc1l,
Pak1ip1, Pam16, Parp12, Pask, Pcgf1, Pdcd11, Pdcd2, Pdcd6, Pdss1, Pex26, Pfas, Pggt1b, Pgm3, Phf11a, Phf11b, Phf11c, Phf11d, Phf13, Phkg2, Phtf1, Phykpl, Pigf, Pigo, Pigw, Pink1,
Pisd, Pmm2, Pms1, Pnpt1, Poglut1, Pole2, Polr1b, Polr1c, Polr2d, Polr2h, Polr3f, Pop1, Pop4, Pop5, Ppat, Pphln1, Ppil1, Ppil2, Ppip5k1, Ppp1r37, Ppp2r1b, Preb, Prkn, Prmt6, Prorp,
Proser1, Prr3, Prr5, Psma2, Psma3, Psme2, Psme2b, Psme3ip1, Psmg3, Ptcd1, Ptcd3, Ptpn18, Ptpn2, Ptprf, Ptrh2, Pts, Pum3, Pus1, Pus7l, Pwwp2a, Pyroxd1, Qrsl1, Qsox2, Qtrt2, Rab15,
Rab4b, Rabep2, Rabggtb, Ralgapa2, Rapgef6, Rars1, Rbak, Rbm26, Rbm34, Rbm39, Rbm45, Rcc2, Rer1, Rfc4, Rhpn1, Rin1, Rint1, Riok1, Riox2, Rmdn3, Rnft1, Rpf2, Rpia, Rpl7l1, Rpp21,
Rpp40, Rrp1b, Rtkn, Rxylt1, Saal1, Sars2, Scnm1, Sco1, Selenoi, Setd4, Sft2d1, Sfxn2, Shld2, Shq1, Sigirr, Sike1, Sirt6, Sirt7, Slc25a13, Slc25a15, Slc25a16, Slc25a17, Slc25a22, Slc25a39, Slc30a5,
Slc30a6, Slc30a7, Slc33a1, Slc35b1, Slc35b3, Slc35b4, Slc36a1, Slc38a9, Slc39a9, Slc5a6, Slc66a1, Slc8b1, Smarcad1, Smarcd1, Smim15, Smn1, Smpd2, Smug1, Snrnp40, Snrpb2, Snrpd1, Snx5, Spata33, Spcs2, Spg11,
Srp19, Srprb, Srrt, Srsf2, Srsf6, Srsf7, Ss18l2, Stac3, Stard7, Sult5a1, Supt7l, Suv39h2, Taco1, Taf1b, Taf1d, Tarbp2, Tbce, Tbrg4, Tcerg1, Tdg, Tefm, Ten1, Tex10, Tfb2m, Tgds,
Thada, Thap12, Them4, Tial1, Timcc, Timeless, Timm21, Timm8a1, Tlcd1, Tmco6, Tmed6, Tmem126b, Tmem138, Tmem167, Tmem168, Tmem170, Tmem179b, Tmem208, Tmem216, Tmem267, Tmem33, Tmem39a, Tmem87b, Tmem9b, Tmtc4,
Tmx2, Tmx3, Toe1, Tor1aip2, Tor2a, Tprkb, Tra2a, Trappc13, Trappc14, Triap1, Trib2, Trim11, Trim25, Trit1, Trmt1, Trmt13, Trmt5, Trmt6, Trnt1, Trpm6, Trub2, Tsen2, Tsen54, Tsfm, Tspan17,
Ttc13, Ttc19, Ttc5, Ttll4, Txndc12, Txndc9, Tyw5, Ube2g2, Ubxn8, Ucp3, Ufm1, Umps, Uqcc2, Utp11, Utp14a, Utp14b, Utp15, Utp6, Vcpkmt, Vma12, Vma21, Vps16, Vps33b, Wdr12, Wdr3,
Wdr36, Wdr5, Wdr55, Wdr75, Wdr77, Wdr89, Wrap53, Wrap73, Xpnpep1, Xylb, Yars2, Ydjc, Zbed4, Zbtb8os, Zc3h8, Zcchc8, Zcchc9, Zdhhc16, Zdhhc6, Zfp105, Zfp202, Zfp239, Zfp276, Zfp354a, Zfp422,
Zfp473, Zfp558, Zfp560, Zfp644, Zfp65, Zfp69, Zfp78, Zfp961, Zfy1, Zfy2, Zfyve27, Zfyve28, Zgpat, Zkscan6, Zkscan7, Zmym6, Zmynd19, Zng1, Zswim7, Zxdc
